# translation release factor activity, codon specific

Organism: Candida albicans SC5314
Source: Gene Ontology annotations
Aspect: molecular function
Evidence codes: IBA biological aspect of ancestor

A translation release factor that is specific for one or more particular termination codons; acts at the ribosomal A-site and require polypeptidyl-tRNA at the P-site.

Genes annotated directly (1):
- ERF1 (translation termination factor eRF1): enables, IBA

Identifier: GO:0016149
Parent terms: is a translation release factor activity
